Organism: Mus musculus
Source: MSigDB 2026.2.Mm, GO biological process

Members (23):
Yy1, Lig4, Xrcc6, Dcaf1, Xrcc4, Atm, Smc4, Ncaph, Dclre1c, Nhej1, Hmgb1, Bcl11b, Polb, Foxp1, Tcf7, Cyren, Rag2, Tcf3, Lef1, Smc2, Rag1, Ezh2, Prkdc

Gene list: GOBP_V_D_J_RECOMBINATION
V(D)J recombination
Exact source: GO:0033151
